# Epithelial cell, Prostate, Prostate Cancer

Organism: Homo sapiens
Source: CellMarker 2.0
Tissue: Prostate
Condition: Prostate Cancer

Marker genes (12):
- Vimentin: experiment (PMID 33795839)
- FRMD6 (FERM domain containing 6): experiment (PMID 33249427)
- KRT8 (keratin 8): experiment (PMID 35322584)
- KRT5 (keratin 5): experiment (PMID 35322584)
- EPCAM (epithelial cell adhesion molecule): experiment (PMID 35322584)
- N-cadherin: experiment (PMID 33795839)
- AMACR (alpha-methylacyl-CoA racemase): experiment (PMID 19058139)
- ZEB1 (zinc finger E-box binding homeobox 1): experiment (PMID 33795839)
- E-Cadherin: experiment (PMID 19738062, 22402125, 29024204)
- CDH1 (cadherin 1): experiment (PMID 35322584)
- CTNNB1 (catenin beta 1): experiment (PMID 19738062)
- E-cadherin: experiment (PMID 33795839)

Cell Ontology: CL:0000066
Papers: Oct4A is expressed by a subpopulation of prostate neuroendocrine cells. The Prostate 2008 (PMID 19058139) | Dysfunctional transforming growth factor-beta receptor II accelerates prostate tumorigenesis in the TRAMP mouse model. Cancer research 2009 (PMID 19738062) | miRNA-29b suppresses prostate cancer metastasis by regulating epithelial-mesenchymal transition signaling. Molecular cancer therapeutics 2012 (PMID 22402125) | Establishment of a dog primary prostate cancer organoid using the urine cancer stem cells. Cancer science 2017 (PMID 29024204) | FRMD6 has tumor suppressor functions in prostate cancer. Oncogene 2020 (PMID 33249427) | Targeting the glucocorticoid receptor signature gene Mono Amine Oxidase-A enhances the efficacy of chemo- and anti-androgen therapy in advanced prostate cancer. Oncogene 2021 (PMID 33795839) | Single-Cell RNA-seq Reveals a Developmental Hierarchy Super-Imposed Over Subclonal Evolution in the Cellular Ecosystem of Prostate Cancer. Advanced science (Weinheim, Baden-Wurttemberg, Germany) 2022 (PMID 35322584)
